# hsa-miR-660-3p

Organism: Homo sapiens
Source: DIANA-TarBase v9

Targets supported by HITS-CLIP (28):
- ADD1 (adducin 1)
- ASAP1 (ArfGAP with SH3 domain, ankyrin repeat and PH domain 1)
- ATP11B (ATPase phospholipid transporting 11B (putative))
- ATR (ATR checkpoint kinase)
- BCL11B (BCL11 transcription factor B)
- CFLAR (CASP8 and FADD like apoptosis regulator)
- CPSF6 (cleavage and polyadenylation specific factor 6)
- CYTH2 (cytohesin 2)
- DHX40 (DEAH-box helicase 40)
- FKBP1C (FKBP prolyl isomerase family member 1C)
- GALC (galactosylceramidase)
- KPNA5 (karyopherin subunit alpha 5)
- LRP1B (LDL receptor related protein 1B)
- MAP1B (microtubule associated protein 1B)
- MARCKS (myristoylated alanine rich protein kinase C substrate)
- NCDN (neurochondrin)
- NPIPA9 (nuclear pore complex interacting protein family member A9)
- PAXBP1 (PAX3 and PAX7 binding protein 1)
- PDCD6IP (programmed cell death 6 interacting protein)
- PRDM2 (PR/SET domain 2)
- PRRC1 (proline rich coiled-coil 1)
- RAP2C (RAP2C, member of RAS oncogene family)
- SCAF1 (SR-related CTD associated factor 1)
- SDC1 (syndecan 1)
- SF3B3 (splicing factor 3b subunit 3)
- SMPD3 (sphingomyelin phosphodiesterase 3)
- TUBB (tubulin beta class I)
- ZNF383 (zinc finger protein 383)

Targets supported by PAR-CLIP (17):
- BRD4 (bromodomain containing 4)
- BTG2 (BTG anti-proliferation factor 2)
- CPEB4 (cytoplasmic polyadenylation element binding protein 4)
- CUL4A (cullin 4A)
- DNAJA2 (DnaJ heat shock protein family (Hsp40) member A2)
- HNRNPD (heterogeneous nuclear ribonucleoprotein D)
- HNRNPUL2 (heterogeneous nuclear ribonucleoprotein U like 2)
- MAP4K1 (mitogen-activated protein kinase kinase kinase kinase 1)
- MARCKSL1 (MARCKS like 1)
- MDN1 (midasin AAA ATPase 1)
- NIPAL3 (NIPA like domain containing 3)
- PALM2AKAP2 (PALM2 and AKAP2 fusion)
- PPP4R1 (protein phosphatase 4 regulatory subunit 1)
- PSMA1 (proteasome 20S subunit alpha 1)
- SMC2 (structural maintenance of chromosomes 2)
- SMU1 (SMU1 DNA replication regulator and spliceosomal factor)
- YWHAE (tyrosine 3-monooxygenase/tryptophan 5-monooxygenase activation protein epsilon)

Targets supported by qCLASH (3):
- EDIL3 (EGF like and discoidin domains 3)
- TRAM2 (translocation associated membrane protein 2)
- TGOLN2 (trans-golgi network protein 2)
